Transcription factor: SMC3 (structural maintenance of chromosomes 3) (part 2 of 4)
Species: Homo sapiens
Database: TFLink, small- and large-scale evidence

Targets, continued:
ODF2L GJB3 SDK1 DMWD CCDC93 TMEM178B PPIF CCDC14 C1orf53 SYS1-DBNDD2 PISD KCNJ18 CCDC127 FBXO24 BPGM EZR BCAP29 OSTC DHX16 IGF2BP1 ELP2 SLC13A3 VWA8 OBSL1 RIMOC1
FANK1 KLHL9 PLEKHF1 HDAC8 CNTLN TMED2 INVS AGPS POLR2J3 EXTL3 MLKL ZMAT4 TGFBI TMEM38B WSCD2 ADAT3 UXS1 PIGR GPX3 ELFN2 LEUTX HSD17B11 ZNF589 RNMT EDAR
MRPL42 GLT8D1 KRT81 ANKRD13C-DT TGIF2-RAB5IF PLEKHG6 RIDA TRANK1 GTSF1 MEIG1 PAK5 LRRC2 MAPK9 EFHC1 CCAR2 VAMP1 FAIM SMNDC1 PLAUR TPRKB NIPAL3 RPP40 AFG1L LOXHD1 RHBDD1
PKP2 ZNF782 FBN2 GPR150 DDX3X JOSD1 VKORC1 IPO7 CCDC88A NELL2 URM1 SHISAL2A TM2D3 AP1G2 RPL35 MTMR12 ZNF534 TBATA RASSF5 GAMT FAM199X MCRS1 GPRIN2 TRGV9 GAD1
PXN HHAT SHLD1 DGKI IL11RA LCP1 ZNF707 NR4A1 N4BP2L1 DTX3 PRR11 CFAP119 IGLV2-33 ANKUB1 TREH ERCC3 PANK3 SMPD2 NDP SLC25A37 SLC27A3 NOTCH1 PRSS48 RPRM WDR41
SYNJ2 TACO1 TSNAX EAPP ETAA1 TMEM245 COMT TMEM258 JOSD2 PLK2 MCM2 GFM1 PDE7B DDX23 CC2D1A SST PPP1R14C FAM89A BUB1B ACSS2 ALK ZEB1 CLCC1 AP3M2 LUZP2
TMX2 NPB TRPA1 NIP7 ADGRG3 ARID1B HPD MMP11 GFAP FGG VTN P3H3 GPR84 FCGR2A ERVFRD-1 NFXL1 COL4A2 CYP26B1 RCN1 CEP131 PTPRO WASL PPP1R21 CYB5D1 RBFOX3
HEBP2 KIAA1549L SEMA3F CIPC PRSS41 ZC3H6 LMO3 PODXL INSIG2 FRS3 SYNE4 HILPDA LAGE3 LST1 H2BC11 ZNF714 CCL25 MVB12B DNASE1L3 SLC8A2 ACAT2 URI1 RAB18 ATXN3 PCDHGA1
ZSCAN12 MBD4 NMU BAHCC1 MSRA RPL34 SLC30A10 FSIP2 NKAP SP100 PCDHA7 POU4F1 DSC1 FAM216A ADAMTS15 MMS22L PDIK1L PSMB7 ATF6B LRATD2 HES7 EXOSC9 DYNLT4 FIMP1 EIF2S2
EQTN FDXR VIRMA AKAP10 ZNF385D KATNB1 TMEM105 PRMT2IP FAM222B TLCD3B OTUD5 BTN2A2 MED13 SLAIN1 ZC2HC1C ATAD5 MYH3 RETREG2 CMC2 ZYG11B NFATC1 RNF41 IQSEC2 DOC2B FADS2
MAT2B TBC1D24 EXD1 DAND5 NIPSNAP2 RFC4 RHEBL1 ACYP1 CCR9 CACHD1 LRTM2 MYB MRPL33 EFEMP2 ENTREP3 PCGF2 CHN2 TEDC1 TFAP4 NCKIPSD MYO1G IRX2-DT PPP6R2 LIN9 G6PC1
PYCR1 SNX12 PRKACB RANGAP1 PCBP2 PHLPP1 COL13A1 TRAJ17 CKS1B GIT2 CAMKV NKX3-2 MRGPRF UBE2V2 PDE2A SNRK ZGLP1 CENPS FAM81A SLC39A6 CNN2 JAML KCNV1 LGMN INSYN2B
KCNK6 TRAF3IP2 KDM1A PPAN TRIM16L SORD EEF1B2 TLCD1 ATP5F1E OTUD1 RAB37 RHEB SLC37A3 CCDC106 TBC1D1 CBX8 KRT18 MGMT MRPL28 MLF1 PEX16 CTSE CCDC177 LRRC72 FKBP1A
RND1 MBTD1 SWI5 RCL1 SLC25A32 RNF11 AIFM1 ROMO1 TUBD1 NFKBIL1 THAP11 STOX1 COL11A1 DNM1 DHX35 ARVCF PLS3 PIP5K1B PRND NARS1 MTFR1 AOC2 IGDCC4 BFAR FERMT1
CYSLTR1 GBGT1 SH3GL3 FGF5 CCDC22 MRNIP YWHAH TDP1 PRKCZ TJP2 KAT8 HEBP1 THBD UBE2E3 CDC50A GADD45GIP1 PSME3 UBE2A FBXO44 NUDCD1 RBM4 PNKD CORO2A CXCR5 GRIN3B
PRPH2 NAA60 HSD17B7 ZNF142 FOXD2 SUV39H1 ALPK1 HGD TNPO1 COQ7 CCDC57 ZNF551 SCN1A RORC SYTL4 SAP30 GALNT11 ACO1 PLCZ1 MAJIN MARCHF7 TGIF2 ZNF792 CENPO LDOC1
ROGDI SERPINB2 SFTPA1 MYOCOS SESN3 ACTR3B S1PR4 R3HCC1L SEZ6L PGCKA1 COX6C STK31 CD276 USP49 ACSM5 NUP58 SIRT1 EXTL1 ANGPTL2 SPATA1 OGN HS6ST1 KCNIP2 F10 CAMK2N2
IMMP2L ODAD3 IDUA PHF23 RSPH1 SKIC3 PDIA6 OLFM2 STUM PDZK1IP1 EPHX4 UGT8 TEX30 MYBBP1A SIGLEC6 MFAP3L ZSCAN2 MRPS28 TATDN3 VCPKMT ATF7IP TRGV2 TZMP1 PRDM1 CHD1
TRBV20OR9-2 FGL2 ITFG2 PFKFB3 FYCO1 KDM2A MAP2K2 ARMCX2 STYXL2 HSP90AA1 GCA AP3D1 ZNF564 C22orf42 NXNL2 SRSF1 STX16 DARS1 BCAT1 GPR20 SH2D5 RILPL2 CAB39 SRRM2 NUDT7
PUS10 NOL4L C1QTNF3 RABEP2 IL1R2 TMEM130 KCMF1 SMS GPX8 PLEKHO2 MSTO1 AAAS HHEX GINS1 SHMT2 GNG8 TAS2R14 PTCH2 JAKMIP1 CFAP36 TRUB1 PYM1 PYGB DDC ENTR1
PSMB5 TTR ALKBH6 EPS8L2 CHST7 RFWD3 COPZ1 ABCC9 ANKRD66 PCBD1 ROPN1L MRI1 TMC6 CDIPT GEMIN5 PKD1L2 TEX29 IGSF10 PIAS4 FBXO42 KCNQ3 OBP2B TTI1 PRSS16 MYO5A
CCDC68 TMEM68 AMER1 SYT4 MRPS6 PHAF1 MAEL SSX2IP NLRC4 DHRS4L2 ZNF569 ADAM33 ASF1B CXCL1 ITPRIPL2 RNASEH2C GPRC5A BTG1 AGAP1 DUSP23 TIFA STPG4 ATP12A BTBD16 SENP8
UBE2F-SCLY ZFPM1 CCZ1 CSF3R CERS3 RNASE8 ATE1 SNAPC2 KHDC1 PPP1R3B TUFT1 ZDHHC7 MYT1L FZD8 DLG4 PPP1CB POU2F1 IGLV11-55 COX7C MMP17 MESD CA11 TBC1D32 CBARP TUT7
GRPR SLC11A1 TMTC2 PAFAH1B3 CDH1 ARHGDIB COL23A1 UNC50 COX17 NPC1L1 SNAPC4 SP110 WASF1 CX3CR1 NCBP2 KIFC1 FGF19 ANKS1A DHRS9 ARPP21 NOL10 TRERF1 PRRT2 HYPK UGGT2
LETM1 IGLV7-46 DHX33 HERC4 STT3B TMEM43 PCDHGB7 CLEC4A ITGA2 ZDHHC11 PMS2 JMJD1C PSMC4 YTHDC2 SYNDIG1 IQCH YAP1 ZNF160 SFXN3 PROP1 MSH5 TRAV12-2 ANK2 TFAP2A SYTL5
BCAM FCGR1BP SCG5 SPC25 RHOB LONRF1 NCK2 TMOD4 FLVCR1 DRC8 NIPSNAP3A MOCS1 FAM120C SACS NT5DC1 NMI MAP3K2 TSPYL5 NPAS4 KCNJ10 FBXL20 TSPYL1 NPLOC4 CHML ADIRF
EIF3E MCM9 RACGAP1 ZSCAN16 NCAM2 H2BC12 PPP2R2D LPCAT3 GNAZ PROX1 ARL17A EXOC3L4 NADK2 ZNF618 NEDD8-MDP1 PRR19 MEMO1 HTR2A ALG14 SLC17A6 PSMC2 AURKC PITPNM1 CABP1 SGSH
GFRA2 ELAPOR1 NUPR1 ACBD7 HNRNPA2B1 RPP30 ANKRD23 PFKP ATF5 TRAP1 TTL CLSTN3 SIGLEC15 ELOA CCL2 SLC22A16 DNAJC2 ARL6IP5 ZNF511 TRBV25-1 NEURL3 SYAP1 GALNT12 TYW3 ABCA10
PLS1 RGP1 MYBPHL RIMKLB ATG3 THAP4 SMAD6 TOR1AIP1 CCDC136 ICE2 BRD9 FAM117A SPINT1 LRRC32 UGT3A1 NCOA6 TEX9 CTSA PAGE4 C2orf69 NOTUM AKR1B10 CD320 CACNA1F AKAP11
DUS3L TMX3 NOP14 CDKN1C NACA SOCS1 LRP5 LGALS9C GTF3C1 RPS6KB2 NOSIP ZMYM2 NDUFA6 KRTAP9-8 TGFBR3L EHD4 TRAJ32 EPS8L1 CYP4F11 TTC9B C7orf25 ELP4 THNSL2 HDAC5 MIDN
TARS3 UGT2B15 CTDSP2 DNAJC5B PSPH SEMA6A HOXB7 RTKN2 BCDIN3D CEP19 RPIA RREB1 UPRT IGKV6-21 ATP6V1G2 JMJD7 ARPC1B CXCL12 MFSD6 KYAT1 NDUFS4 RPS29 CDCA8 IPCEF1 GPAA1
ZNF525 HSPB1 CSNK2A1 CYB5R4 FGD1 AGBL2 THRB SRRT ZFP90 APOBEC2 POLN ATXN7L1 CEP55 ZNF843 VMO1 DLEC1 MTA1 SARS2 TP53I13 BNIP3 AVPR2 PSMD5 NUP210L LINC02898 TBC1D7
ZNF136 NCOA1 PLPP2 LRRC74B RIMS1 ZFTA ADGRB3 FKTN KCNAB3 ZNF530 SLC25A11 LRMDA THAP10 KLHL28 FCGR3A HNRNPUL1 CD59 CERS4 TBC1D10B KMT5B FRK ADAMTS14 HBA1 TANGO2 CDH26
SMKR1 MFSD11 SF3B5 DNAAF3 NPPB SMIM2 MGAT4C MON2 TSPAN3 INO80 GLRX5 TPP2 ZC3H8 HBS1L CNOT10 RNH1 ITGB4 ANKRD36B P2RY1 ALKBH8 PRPF8 LILRA6 PRDM16 PALM2AKAP2 MAP9
SLC4A4 ITGA2B MRPS22 KIF26B TRMO ZFP69B WHRN KDM4C FANCC AKR7A3 FBXW7 CENPQ ATG4D PRR18 INO80D DYNLL2 ZNF506 NTRK2 DDX10 TRNP1 INTS13 PELI1 ZNF382 RSRP1 MT2A
KCNA1 PON3 C16orf54 TRMT9B ITIH5 FIZ1 GALR1 KCNK7 SLC38A9 ZNF746 MPLKIP FSCN2 ELOVL3 CHGA LILRB1 NAV3 KHDRBS1 MYNN F7 ZNF354B LONRF2 GPR101 MRPL12 TTC14 CDK2AP2
PLAC9 CIRBP FPGT YIPF6 SH3RF3 ZNF655 TRNT1 ITGA9 MDK TCEAL1 EGR4 GGCT PHOSPHO1 DUSP9 ARHGEF12 AAK1 HADHB FITM2 VAMP5 KLHDC10 PNO1 RB1CC1 GGH TCEA2 CAMSAP2
TEX2 BEST2 ACVR1 STOML2 DCAF13 TC2N RANBP17 MAPK15 MAP3K11 MFSD2A FAT1 SLC25A24 HTATIP2 ZNF273 MSL1 TMEM143 PDHA2 TRMT10C EPC2 FZD7 CSMD1 PCNX3 ACTR3 NUP160 TRGV3
GRIP2 PHF19 CTBP1 DLGAP4 RBCK1 DPF1 RTL6 DPY19L1 RDX SLC38A5 CCNJL SCTR TGFA RAD9B PLEKHG2 CBX7 GPBAR1 ACY3 CARMIL3 SLC25A46 GPS1 TSPEAR COX5A TAF13 KAZN
CMTM2 SPCS1 SEPTIN9 AHRR FBP2 DIP2A HEATR4 GSKIP PTPRK NHLRC1 RPGR CDAN1 ETHE1 WDR77 CCNE1 YIPF4 SSTR4 ST3GAL6 ZNF639 HSPA4 GPHA2 CELF6 LIX1 GJD2 LYST
SUZ12 TNK2 CDC123 RPS6KA2 TUBB CPA4 PEX39 GCFC2 GET3 RRBP1 COL4A4 AP3M1 SFSWAP RUNX1T1 PSAPL1 PTPRT FSCN3 KIAA2012 CYP46A1 ZBTB44 ZSCAN23 MACROH2A1 PRSS33 CYP24A1 CHIC2
MYO1D LPXN CDC42EP2 PTPRZ1 GRK3 MRPS25 LPCAT2 GPATCH11 TTC19 PKIG NMRK2 PHYHIP POM121L12 MLN DACH2 IZUMO2 ATAT1 DCLRE1C YWHAB CAPS2 TMEM200C CLCNKA BHLHE40 RASL12 ATP8A2
ABITRAM GRIN2B FBXL17 ENOPH1 TPX2 ATXN2L PTPN22 DNAH1 SLC7A9 PIP5KL1 TRIM8 TMEM37 EIF2S3 TDG MKNK2 MGAT1 SPATS2 CEACAM8 PAM CFAP221 LMO7DN CELSR3 CACUL1 PSMA4 HSPA1B
ALDH1A3 RDH13 ZNF214 LKAAEAR1 SBNO2 ZFPL1 MDFIC CDK5RAP1 CLPS BGLAP UQCC6 MIOX SH2D3C CFAP99 TOX3 PGF AQP11 TOR1AIP2 DCLK2 DPH6 PLA2G15 GGA2 CSMD3 AGTPBP1 MT1A
OR3A2 ZC3H15 PLAU PCP4L1 RPS3A CLN8 ASAH2 TNFAIP8 ANKRD36 ISG20 CYRIB ADAMTS13 CALML4 DHCR7 SLC25A21 KPRP TBK1 NUDT8 ZNF627 GPATCH2 TRAM1L1 GRM1 DYDC1 B3GNT2 ZBTB42
CNDP2 LMNA GNA12 ALDH18A1 UBAP1L ROBO3 TRAJ31 ZNRF4 CARMIL1 SIPA1 SMIM12 PAX1 GPX4 SLITRK4 SF3B3 RECK ZNF850 UNC5CL ATP10B TAGLN3 CPT1B VEGFA SNX29 SELENOI ZMYND12
TF SERPINA10 KIZ TMEM219 IK COPB1 GXYLT2 CLXN TBX18 ZNF837 LYSET CCBE1 ISX TWF1 ARK2N SVOPL DBNL XK CNOT11 THAP6 FEZ2 RARRES1 KIF4B RHOT1 SP140L
CDK19 WDSUB1 RNPS1 NALF2 EPS8 KLHL17 MAGEE1 PLEKHJ1 IMP3 ANLN VAV1 SLC39A13 TPCN2 EMC8 VPS8 CACNB3 CLDN7 KIF5C FAM78B GPSM2 COASY LCA5 STX8 PPP2R1A TTC4
NKIRAS1 RNF20 HPGD C8G LDHB CTRC MISO1 MRS2 IL4R TMEM91 PIGZ ECHS1 TMPRSS7 TCTN2 SMIM15 NUDT15 TM4SF1 SLCO6A1 TSTD1 TMPRSS9 SLC47A2 TMED3 ZNF831 LIMS2 PYROXD1
ARRDC3 SHF RXYLT1 LMAN1L FARSB SEC61A1 KLHL5 PPWD1 FOXP4 OR10S1 SCARF1 CAMK2B PTPRB ATOSA CATSPERG TYRO3 TFEC TEX15 LHFPL3 TAS1R3 RNPEPL1 BSPRY C3orf36 PIK3IP1 CAPN5
RCBTB2 TAX1BP1 SLC39A1 TICRR EGLN1 EVC2 PKN3 TRAIP MYH7 YBEY SH2D7 C6orf52 GBE1 ZDBF2 RGS18 LGALS3BP N4BP1 CATSPERZ DNAJC30 EMC7 SLC33A1 CPSF4L DRICH1 TRARG1 WBP1
TMBIM1 EME2 POLR1A SAAL1 CENPW FRMD8 ENTPD2 BLACE MDGA2 GSTA5 MTARC2 GP5 PRAM1 CLPP MAPKAPK3 PLPP5 PDCD4 TMEM254 LYPD6B CERT1 G3BP2 NKIRAS2 FN1 IMPDH2 VWC2L
POLR2K LSM8 ZNF608 H3C1 SMOC1 SAMD12 CFP MEST TMEM266 NONO TTC23L KLHDC8B DIRAS3 PSMA5 RELN ALX1 MRPL10 ADRM1 ZNF440 NAP1L5 CNTN2 SEMA5B DDX19A CNTRL PLEK2
ASIC2 FAU FASTKD1 TRAV16 WDR59 ABCD4 CIAO2B H2BC3 ARHGDIA MS4A6E PLXNB2 IGLV3-32 PIN1 IFT20 MRRF PLA2G4E PLA2G4A OR9G4 FUT1 EDARADD CADM2 CTNNA2 TSSK6 DGAT2 ZNF777
UBAC1 FNDC7 C6orf120 TMEM185A SDR16C5 WDR38 SIGLEC7 CSTF1 MRTFA PTPN13 KLHL30 RSKR SLC31A2 FZR1 LRRC4B C6orf141 TRPM1 MAP3K12 SYT7 TRA2B MYMK SLC35A3 CCPG1 DEGS1 TBCK
APBA2 LSS SMC6 HOGA1 SLC4A10 ZBTB5 RHOJ MT-ND3 C3orf80 MGST1 NDUFB8 TTLL13 DUS2 C2orf42 PIRT DLX2 MRM1 MAN1C1 RAB3C MEPCE TNPO3 CD47 ZBTB33 WASHC3 MTX3
HDAC2 HTR2C IL6ST SMG6 DYNC1I1 ENY2 FYRD1 STXBP5 SLC4A1AP VCL B3GLCT HIGD2B ACP2 WDR62 UBE2M ZNF16 EEF1A1 ACE RPL39 PHGR1 NEK8 ZC3H18 DIO1 FOXP2 HYAL3
RNF128 CCDC194 SLK RFC2 PBLD ABCC5 DHFR2 TAC3 IQSEC3 TMEM132A PDZD8 CDON CCZ1B NCS1 DNAJC7 TRIM44 AQP3 YIPF7 SAMD8 NIPBL CCDC102B OGT CD63 PET117 PFN1
SLC25A52 CYP4F3 MUC13 CLASP2 PRXL2B ZMAT1 NDUFS1 ITGBL1 SBDS MYRIP KATNBL1 SNTA1 GPR156 MZT2B CD300LF PSRC1 MMP25 CDK16 RFX3 GIP SLC49A3 SERTAD2 TMEM170B API5 RAD54L
FABP6 SLC25A12 ALPP SLC25A45 RAB8A IRF7 WWC1 ATG13 DENND5B LMO7 CAMKMT SETD9 TCIRG1 SLC23A1 ZNF790 PTBP2 FAM193B BICRAL SNAPC5 MSH6 ACTBL2 RRAS2 SNRPD2 BMPR2 ZNF443
MYCL PLIN3 BCAS4 DHX37 PARL NSUN7 KIF25 SATB2 SLC39A10 THAP8 NME7 RPS19 MED8 KLRC2 UBA1 KCNG2 C22orf39 ALG9 TRAV17 TMEM161A MED1 GRTP1 ARHGAP25 HMGN3 GPR148
DNLZ S100A1 TMEM191C EPM2A C1D MYO1A ZNF626 L3MBTL1 AFF3 RAD52 ZNF385A PKD1 DSE NANOGNB GSTK1 TMEM184C AREL1 ING4 CCDC121 WDR55 SAXO5 CNGA4 RPL37A TSFM PTCH1
STMP1 RNASEH2B PAPPA GLRX3 SLC24A1 ATP6V1E2 ZCCHC2 HEMK2 IKZF4 SHARPIN FMR1NB MAGED1 TBX6 PMEPA1 SLC9A7 HM13 SCN2A ZNF717 ARMC6 LARP1B NR2C2 OPHN1 TMEM74B SMIM19 CTSS
GOPC HSPA4L TRAPPC9 TMEM40 MICAL3 ZNF195 CD300LD P4HA2 GALNT3 ZC3H3 HELB FAM168B PARK7 DYNC2H1 HMGXB3 LRRC4C STAU2 PRSS35 PSG8 KLK5 ATL2 KBTBD6 KRTAP5-5 NDUFA11 C2orf92
CDK3 PSMD12 HIP1 TTC28 FAM120A STRIP2 SLC25A4 ZNF473 POLR1B LLPH DHTKD1 DAPP1 TMCO6 C9orf72 FAM47E CALB1 ZACN KLHL23 IL36G LACTB SLC10A7 PCDHGC4 BAIAP2L2 RAB21 OSBPL6
GSPT1 MAN2C1 RPP25L HDDC3 XTBD1 STYXL1 LRTM1 GREB1L ACADS C8A DOCK10 MATK RABGAP1L ST7 HIF1A GCNT2 EXOSC8 TMEM97 HMGXB4 PSMA2 GTF2E1 CCDC191 DCBLD2 SRGAP3 MTAP
KREMEN2 C6orf89 EPDR1 NUDT19 UBE2I AIFM3 NFAT5 IRAK1 CHD8 E2F8 DERA SPTSSB MT-CO2 BHLHA15 ZNF816 UAP1L1 TRMT112 PRRC1 TAF3 TMEM200A TLR5 ZNF487 SPTY2D1 BCL2L12 NOL4
POFUT4 STRBP BMPER XRCC4 TMEM168 IQCC MYO18A ADAP1 KATNAL2 SUMO2 RBX1 STX3 CDT1 TRIM69 TMEM164 TUBG2 KCNA7 SFPQ CSDC2 ST6GALNAC6 SLC8A3 FLYWCH1 UCHL3 SLC35G6 LIN28A
MYL5 GLIS1 LRRCC1 TXN GNAI3 BKGD PIF1 MTBP BMAL2 DLEU1 H2BC1 RAB5C DLL4 MAP1B IPMK BASP1 SHQ1 SYNGR3 MXRA7 TNPO2 FZD5 TMEM239 PDCD7 TRIM71 HS1BP3
VIM GLIPR1L2 RPL26L1 MRPL23 SRD5A3 CCNP WWC3 CRB3 DOLK REX1BD TRAV8-2 GNA11 SYF2 TDRD7 NSUN6 ZNG1E BTF3L4 NTSR2 SOCS2 PACS1 RAB5A C19orf81 CCNB3 C1RL CBX1
FKSG49 ELF1 HEATR6 EPHA7 MAN1A1 TUB MOB3B AOC3 ST6GALNAC5 RIT1 PRPF4 TREX1 DNAAF5 ZNF785 CCT4 AR FCRL2 KLF3 PBX4 NBPF19 ZNF234 VWA5B1 GOLGA2 ARL6IP1 KRTAP9-3
ADAD1 KCNS2 TMEM167A C1orf74 TAAR8 GLYR1 INO80C ATP6V0A2 SCGB1C2 RPL10L ACAD10 NOS3 GEM AMER3 SUPV3L1 IGLV3-10 RIMKLA TEX55 ATP13A4 COL1A2 NCOA4 NFRKB RASSF9 NMT2 GBP2
SNRPD3 ANKRD13A SAP25 MAGIX MAK ZNF91 ARFGAP2 IGSF9 TOP3B ESCO1 RTCA IPPK COX5B CD3D MOB1B ANKLE2 DENND6A DYNC1LI2 ASPRV1 CNGB1 AOX1 EMP2 TREML2 PNLIPRP2 RBM10
ZNF383 TM9SF2 HVCN1 GABPB1 TPGS2 ID4 PHF1 ZNF431 FBRSL1 NKTR PHKA2 TTC23 LCE1C ZNF701 RWDD1 APOBEC3G FAM135A ZDHHC6 ZNF280C CLMP CCRL2 LYRM9 SDF2 UFC1 KRTAP10-1
CCDC102A CELSR2 CYP8B1 TMEM8B TUBE1 TLE3 C2CD4C FBXW4 CCM2L UNC93B1 NR4A2 STIM2 SMIM38 PRTN3 NKAIN1 IFNA8 RNF222 CLDN1 NBEA PLIN5 IL9 ARL6 CYFIP2 CALR3 MAML2
OSTM1 ZNF587B TMEM117 LHX9 FKBP3 CASR MKLN1 DEAF1 PCNA SLC33A2 KBTBD11 FOXF2 HMGCS1 PALM3 RBFA FYB1 ASPNAT RFXANK EEF1AKMT4 LSM14B CFAP58 GLYATL1 TRMT44 TMEM265 BIRC5
STK32A PRKCD GRB2 ARID5B KCNJ15 GTPBP6 TDRD15 CLCNKB TMEM72 PTGR3 CNP ZNF90 RNF215 SLC25A42 PREB DPP8 NKAIN2 LRBA HOXA9 RASIP1 LIN7A RAB3IL1 SNX27 ANKRD20A8P IL17C
MRPL51 ZER1 IMP4 ACP7 PAFAH2 HOXA5 MATCAP2 BBOF1 IL36R CCDC15 PTGS2 RHOC GAB1 PCGF5 SIMC1 CKAP4 ZBTB18 MRPL22 SAT1 ANAPC13 S100A11 TBC1D5 CTSH LNP1 FKBP10
BAIAP2 CCDC125 SYT5 LRRC7 CDIP1 NLRP14 HEY1 SEMA3C NKD2 MED24 ZNF18 SENP7 CMTM7 ZDHHC18 RGS9BP STXBP2 NF2 PDSS2 GUK1 LCTL SERPINB8 ZBTB47 TXNL1 TRPC4AP SIRPD
MIB2 PITPNA SERINC1 LPAR2 PDP1 EIF2B2 MYPN MEIS1 CLDN5 RAB9B LYRM1 GALNT16 CCDC85C TSC22D4 TTC34 ZNF704 GMNC WDFY3 UBA52 ZG16 UBE2L5 PEX6 NR2E3 NDUFB2 H1-6
IFT70B DVL1 CARM1 PTDSS2 CAPN2 SLC4A5 ALOXE3 H2BC14 GAS6 FARS2 HK2 CDCA4 HECA GLG1 CNGA1 FAM182B PCDHA1 MXD3 CENPV ZBTB41 NGF RPS17 MAPK12 VN1R2 ATG10
HACD4 ZNF44 FFAR2 FHIP2A EPRS1 REL EPB41L4A CPLANE2 PFKL PDE11A RRAD SPCS2 ERFE ZNF582 SLC2A13 SUB1 GUCD1 SCYGR1 AKIP1 KCNQ1 FADS3 SEC24B PAXIP1 NRP2 MARVELD2
AMIGO1 STK36 PSMA8 ASPG ADAT2 ZFAND2A CDK5R2 CES3 TRMT61A ELFN1 NHERF1 DIPK1B TBCD FASN ZNF23 IGLV3-16 TRBV7-9 S100A5 FAM117B SLC6A13 PRKAB2 CCNB2 PLAGL1 GPX1 TOP1
NUBPL PTPN2 SLC17A3 DCTPP1 PPCS ARHGAP32 CELSR1 VPS51 GOLGA4 ATMIN TMEM215 DOCK11 NCOA3 PCDHB13 C1orf54 RPAP1 UROS CCSER2 GYS1 ARHGAP29 APEH NISCH APOL2 UNC5D IRF4
H4C1 NKX1-1 TTC12 GCM2 CLDND1 SNX3 RFXAP RNF225 EXOC3L1 CPSF7 TSPYL6 FRMPD1 PTPN6 OR51Q1 TRHDE DPH2 FA2H IGLV9-49 TRIM62 KRAS KRTAP19-1 ABTB3 GAREM2 KRT222 NDUFS2
RGS5 FOXRED2 PRKAA2 NIPA1 GRAMD2B FCMR SIK3 ACVRL1 SMIM30 ZNF501 BATF2 ROR1 SGCD SYCP1 LRRC49 CMC1 ERH PPP1R42 UBE2O ADCY9 C16orf46 NR2C1 RDH11 ACADM CSRP2
PYURF PCDHGB2 YWHAQ C19orf12 SPINDOC CTSO MRPS9 LRP10 DDAH2 RNF114 SLC5A3 GNS KIF1A FKBPL KPTN PURB DNAI4 GNAO1 USP47 MELTF TMEM255B RMND5B SNAPC3 GDI2 PPP1R18
LRRC26 HSPA8 CFAP410 GFOD2 CEP85L CD2BP2 TTYH3 FOXN2 BANF1 GMPS SETD1B IGFBP3 GPD2 STRN4 TOMM40L PAQR4 ACTR1A TMEM214 SLC7A5 FUT8 SLITRK5 EGR3 RAG2 CNN3 STK33
LILRB2 RIC3 JMJD4 SOX2 FER1L5 BRSK1 ITPR1 GTF3C3 IGF2BP2 GNG7 CDC20 SNX16 UBN1 ARF5 RASD1 RPL22L1 CATSPERE MGAT2 HAP1 MPV17 LRRIQ1 SH3BP1 C4orf51 DKK3 C4orf33
CTSF SLC35F5 SUGT1 ARHGAP8 ACSF2 ADHFE1 IGLV1-47 NOTCH2 FAAP20 SEC24C AEBP2 TSLIG3C PSORS1C1 TIMM50 HIF1AN PLLP CCNB1IP1 TIMM23B BRCA2 CLDND2 PPP2R5B LYSMD4 CHM EXOSC7 DUOX1
MDH1 SGSM1 DNAJC10 SAMD9L CHRND PNOC OPRK1 MED12L AMDHD2 DZIP1L ERI1 SYNE1 PGPEP1L ULBP3 TNR UBE2W CDH7 TEP1 CIMIP5 FAF2 KNOP1 TMEM134 ALOX5AP CPNE1 CLIC5
SALL3 ABHD14B DOCK7 INTS10 CALM2 TRIM5 FKRP TRIM68 GOSR2 CKAP2L PNLDC1 PPP4C WDFY1 SLC25A38 RBM14 SOCS4 ASIP CYBA PHF20 CRTC2 QRSL1 ZNF766 SCRT2 TSPOAP1 BEX3
PODNL1 COBLL1 MAP4K4 SKOR1 SFXN2 BORCS7 QPCT SORT1 FABP5 PHLPP2 ATG16L1 FAM227B MBD5 TRMT13 RTBDN METTL22 CERS6 DACT3 TRAM2 WNT5B AGPAT3 HELT DROSHA SCRT1 SELENOT
MCUR1 NFKB2 ALKBH3 PEF1 LTB4R NSUN2 EGR1 STX4 THTPA TMEM231 CNOT6L PIGH VSX1 ALDH4A1 DCAF12 SLC1A5 HMOX1 PIP4P1 DOLPP1 GSTA4 ICAM1 TGFB3 TLR4 ELK4 MALT1
PBX1 ARRDC1 PIGB PIM1 LRRC10B TMEM250 TEAD1 APOBEC3F NUCB2 KCNJ16 PPIH ASPDH CCR10 HOOK3 IFTAP CNRIP1 ABHD14A-ACY1 GRAMD1B TMEM185B TOMM6 H2BC17 POF1B CDH24 TBC1D8B VEPH1
GABPB2 LIPE HSH2D INSR MMP19 NYAP1 PPP1R14D SERPINB1 PLEKHH3 ZFAND6 NSG2 SPICE1 MSH4 AP1S2 OR4S1 MYL12A GNB4 CCER1 ANKRD45 ZMYND11 PRMT9 CNOT4 TSR3 TPM1 KLHDC4
TMEM144 ETV5 KEAP1 CCDC12 HMCES TNIP2 FRMPD4 RIPOR3 MAFF ULK3 PLIN2 ATG12 ZNF239 RNF25 PCDH12 PPP3CA FAM53C CIDEB CAPN15 SEMA4B SCARA3 HLTF NT5C3B ZYX APOE
NTNG2 CATIP NECAB3 NECAB1 C9orf43 METRN JAGN1 ZBTB17 MOB3A ZNF845 ADGRE3 TMEM132E FOXA3 PCGF6 MRPS18C NKAPL HINT2 PROC HOXA6 ACE2 AKNAD1 GNAI2 SACK1F MTMR11 TMC1
SERHL2 SLC18A1 ENGASE SLC24A3 ZNF19 RNF169 STAG1 NBPF9 PUS1 ZNF649 CCP110 FAF1 GSTA3 BTBD8 ZFP36 SPATS1 NOXA1 BLZF1 WIPI1 PDLIM5 BNC1 ZFYVE9 NAV2 NUP133 VPS11
MAP3K9 PIK3CB ADAM19 A4GALT WFDC5 LZIC FAM187A CLEC9A KIAA1671 PROSER3 PGAP6 ATR SLC38A2 TOMM5 PCSK9 PLPBP ZBTB39 NAT1 CDH12 FNDC3B TNFAIP3 SMARCAD1 TRMT11 SFRP1 NRG2
ARK2C RGL1 SAFB TCFL5 S100A6 GLRA1 IL17REL ADARB1 PLCB2 TXNL4A CCDC90B FBXW5 CCDC88C RNF113B NDUFAF4 MC4R HMX3 TNFRSF19 KCND3 FGF3 DMAC1 MYO1B GIPC2 EEF1AKMT1 DCC
KRI1 REEP5 DRC9 RNF115 ERCC4 LDB2 ACTC1 MINDY3 KSR1 DNAL4 ROBO2 RPS9 ARMC2 CAMKK1 NME9 HOXB3 DAXX CSF1R UBTD1 CEACAM16 MZT1 ZNF891 INTS11 IMMT CTCFL
GNB3 ERICH1 FZD3 FOXS1 CCKBR DCAF4 PRG2 ZDHHC12 AMZ2 COL4A3 SHROOM2 ZBED5 DFFA ZNF34 CAPN10 PNLIPRP1 BANP ZNF331 CREBZF PGM3 GSTO1 P4HA3 ROM1 PLPP3 BCO2
PPIP5K2 FAM13B IARS2 TTPA TMEM229A SWAP70 CANX CD2AP ACSF3 B4GALT2 PRMT6 BCLAF1 MYO1C ELF3 LMAN2 MOGAT3 CXorf58 HSPA1A CNOT2 STON2 SFTPD LRRFIP1 USP46 FBXL3 KCNQ2
ZNF823 LRRC37A3 IGKV1-6 GP2 ZBTB10 MTHFD1 PRG4 POM121C MAT2A FAM222A PDGFRL JADE3 SRPK3 HDHD5 LRRC43 UHRF1 NALF1 AKT1S1 DENND4B MSH3 LCE3D SEC61B IL13 SWSAP1 DNAJC19
VWA5A PERP PRPF31 VASH1 CSTB RYBP WDR24 TSPAN7 PRSS12 IP6K1 VSIG10 RUBCNL SLC1A4 AVL9 TIMP4 ZBTB49 CYB561A3 SERPINA1 PSG6 DSG2 FNBP1L EYA3 EPHB1 RTN4 MEAK7
C11orf24 OXA1L NME6 NUS1 ANKMY2 ZFAND2B SLC9B2 SVOP HCAR2 ATP5MC3 ATP6V1B2 GLS JUND MMP10 C1orf226 ZNF836 ZNF77 TMEM106B CREB3L2 INTS14 SOX11 RO60 ATP2A1 MMACHC BIVM-ERCC5
ALOX5 SERBP1 E2F4 CCNI KRT7 TAF10 SLC16A6 ENTREP2 CEACAM7 ZNF491 IFIT1 P4HB HOXC4 C11orf98 RASGRP2 BCL11A CR2 CFAP52 COL18A1 MCFD2 KIRREL1 ACTL6A MROH2A MAB21L1 CERCAM
GSE1 RBP5 SPIRE1 TNF CFAP299 POC1B ACVR2A CCDC88B GRIK2 MLXIPL LMBRD1 KRTAP4-1 SCRN2 NUP37 KCNAB2 CXCL13 TRMT61B TRIM75 PSMD4 ANKRD17 SGK2 EAF2 RECQL4 HMHB1 FDPS
HGS LDB3 FRRS1L DGCR2 FLVCR2 APOC4 ZIK1 TBC1D10A DESI2 SPEM1 BTBD1 PFN3 NLGN1 DEK FSTL3 PKIB CAPS ADM SYNJ2BP-COX16 C2orf81 SYCP2 IFIT3 CRISPLD2 CAST ALKBH1
CTSZ ZNF169 ATP10D ADPGK ELMO1 HIGD1C TRIM11 MAX CWF19L2 RUNX3 LRP2 SMYD2 PPFIA2 ASIC1 FGA SLC9C1 PSMB2 C1QL2 HGF PEX11B SHE LIMD2 MYO7B KLK6 GAREM1
FAM120AOS BIRC2 CTSC POM121L2 PRMT1 CYB5R5 BOLL ELMOD1 PPP1R12C TADA2B PKIA RPL23A CWH43 SKP2 SULT1B1 TNS2 PGAM2 PCK1 USP42 GIN1 TRBV12-3 TERF2IP PPAT GTF2H2C WNK1
ARRDC4 AANAT USP38 PFKM NKX3-1 HTRA2 RPS3 CSRP1 RPL36A-HNRNPH2 METTL24 TIMP2 KIF3C SNCAIP TMEM177 ZC3HAV1L KAT6A ESPL1 SCPEP1 F13B CACNA2D4 NEDD9 RPL27A HDAC10 ISYNA1 PCNX2
TSTD3P PBX2 SOWAHA BARHL2 PWWP2B CHCHD5 PTP4A2 THRAP3 IGHMBP2 TEX261 EEIG2 GAL3ST1 DVL3 PARP4 CALHM2 SERPINE2 STX16-NPEPL1 EFNA3 TMEM256 KDM8 TTC8 KDM4B DKK1 NANP AP5S1
UBQLN2 ATF7-NPFF NPAP1 BOLA2 DRC1 TMEM260 LMBR1 SLC71A3P SPDL1 ANKK1 SLC6A16 NPFFR1 RGMA MAFB DHX9 HNRNPM CADM4 RAP2C BEX2 PGBD1 DEPTOR COX4I1 FHIP2B DPY19L3 C12orf60
IL7R PCYT2 NSMF NLN HAUS2 MSLN CDKAL1 SDCBP2 NUDCD2 RNF24 ARRB1 ARID1A HMGA2 RAB3IP CD70 TOR4A IFIT5 HNF1B ARFIP2 ARRDC2 EIF4E1B KLHL4 HMCN2 PYROXD2 ZNF286B
SYMPK CADPS2 RHBDL1 AMACR COMMD5 ACTN2 TMT1B RALYL SPRY4 PEX13 KIFC2 XRCC1 TMPRSS13 PAIP1 RNF185 NBPF10 PET100 GPBP1 SMCO4 ZSWIM4 SEC62 C1QC CTDSP1 HINT1 STAU1
IL15RA ZNF474 ARHGEF16 RPLP2 SF3B1 ZSCAN22 SERPINF1 VPS35 CIB4 THOC7 CHRNA10 THUMPD3 LRRC63 ELP1 CSF3 MYPOP ATP5PD GOLPH3 MZB1 GPHN TSN PRR5-ARHGAP8 HOXA13 ZNF543 EPS8L3
IGFBPL1 IFNGR1 LEP HSF2BP HSPE1-MOB4 CDHR2 LSM6 CLPTM1L KIF2B WDR25 PIK3R5 ALDH1A2 SCYL3 RGS16 RNASE6 SGMS1 ARHGAP1 CCND1 MMP24 PLPP4 ARG2 CD27 UBR1 PACSIN1 PPP1R3F
MYT1 CALHM3 ZHX1 ZNF713 POLR2D VRK3 RPL4 ATP6V0E1 SREBF2 MOCS2 MINDY4 GPATCH8 PLIN4 LMCD1 CIZ1 MYO15A PSMD8 TNNT2 MSN CYB5R1 CDK17 COL9A2 TFDP1 UBB MSGN1
TUSC1 POGK TPRG1 DOCK8 LRRTM1 RPN2 ZNF672 DNAH6 CFAP206 SSBP4 OR6B2 CENPU C6orf132 ENOX1 LPCAT1 SH3BP2 PPP1R14A FRAT2 RTN4IP1 GTPBP10 STRC TMEM154 KRTAP2-3 CCDC160 ABRACL
KLHDC7A IRAG2 RBM24 REPIN1 ZNF205 SPNS2 CEP126 IL1RAP PRTG BLTP2 SPTLC1 FGFR2 KLK1 GIMAP2 FCRL4 CPD H2BC26 TAPT1 SS18L1 PAX4 ZNF765 LMNTD2 WDR90 PM20D2 DTYMK
FZD9 TRAF3 KIF3A TRIM33 SLC9A5 ZNF134 AKAIN1 HSD17B14 ABCA1 ACOT7 IQCF1 ADAMTS17 TEX264 PANX1 DGKG C1GALT1 RTKN STAG2 CLMB SEPTIN5 OAZ3 NTF3 TCF12 PCCB FAM228A
CKAP2 PRDM12 SMLR1 PSEN2 SNTB1 TOP2A SIGMAR1 GPR27 SCN3A WDR27 FAM3B CIMIP4 FBXL18 DPH1 DOT1L DTWD2 MEX3D NT5C3A KDM5A KIF3B ZBED6 EMX2 IGLV3-27 TRAJ41 CDC42BPB
MB21D2 DIMT1 DYNLT2 SLC6A3 AK7 TINCR FBXO31 DBX2 RCC1 TRAPPC8 GRHPR ADCYAP1R1 UBIAD1 OGG1 NRF1 OR1K1 OSMR BZW2 CACNA1I HIGD2A SLC6A15 ATP6V1A PGM2 AIMP1 LSAMP
KCNT1 NSMAF PLA2G12A C6orf62 ARL3 FBXO21 AKR1E2 YARS1 HPF1 ITM2C RRP9 CNTN1 DPYD PPFIBP1 RUFY2 SRSF5 PAGR1 UBR7 FAM171A1 TCEANC ACBD5 SEPSECS SNRNP35 SMOX H3-3A
HSD17B4 ARRDC5 ATP6V1G2-DDX39B PABPC1L HACD3 TMC4 POU2F3 PER1 FKBP7 DUSP12 TBX19 SDSL KDSR PRPF40A MTHFS NEFL MTRFR AKNA EP400 AKT1 ABCD2 TBC1D29P ZPR1 DOK4 PIKFYVE
UBAP1 IKBKG TRIM16 BCL2L2 TRBV29-1 DENND4A PHPT1 RASGEF1B CFAP144 PRDX1 WNT9A CALR GALNT10 DCAF4L2 NRARP DNAH14 TNS3 ARPC5L FOXC1 RBMXL2 SEC23A ZNF638 LCA5L BDKRB1 TBX2
ETV4 CLCN3 CBFA2T2 SNX19 ANGPT1 VPS50 STK38 PDCD11 CCDC9B PSMB1 WDR20 NDRG1 NANOS3 SCNM1 SPEF1 YBX2 LAMA4 GTF2IRD1 MAP7 TAC1 GCG CDC6 TUBGCP2 MBP PRR16
MPHOSPH10 EMC6 CST9 PHF12 KRT2 PCF11 PTPRE FAM169A POP5 SIRT2 NCAPG2 IKZF5 DDO LIMD1 RNF183 DAW1 WHR1 UGT1A6 HEXIM2 STX2 PMS1 CDH22 EXPH5 NPR2 CIAO2A
PLXDC2 UBE2T NKAPD1 IQUB ATP2B2 ABCC3 FBXO9 APOBEC3D SLC9B1 SLC66A1LP SFXN1 UBE2C SMURF2 ZSCAN31 ABHD11 JUN ALAD AHCYL1 FLYWCH2 ITPR2 CPNE8 GLIS3 S100A3 TCAF2C ZNF585A
SKIC2 ZNF219 BAG6 ZNF33A DNAAF11 SLC6A8 AFG2A PGGT1B RCAN3 RAB14 FAM167B ZC3H7B CD177 KRTAP10-10 PIGX GSTM2 PDZD4 KCNJ5 ATPAF2 MTIF3 SHBG PROM1 STEAP1 TSPAN14 TJP1
CCNJ NPM2 MT1H STX6 IKBKB LCE6A ASIC4 SPINK2 ZNF215 ATP6V1F GPRIN1 UBA7 SLC38A8 TMCC2 SLC29A2 NEO1 TLCD5 ZNFX1 EPN3 FGF7 SRI UPK1A ZNF398 CXXC5 AIFM2
ZNHIT3 GGPS1 IFT70A RPS14 SFXN5 MUTYH GSS TRAV2 PAX2 RAB12 AP5M1 PAPOLA ZWINT NRG1 ZNF461 RGS6 TBC1D13 AKTIP MAP2K4 WFDC10A PPM1J PRKAA1 NUBP1 ZNF275 MARK4
INHBA ACTMAP DNAJC5 VAC14 HSPG2 MXD4 TMEM70 DERL2 LRRC3 LUM RBM45 TARBP2 FCRLB LTN1 MLNR TEKTL1 KRTAP2-4 BBS9 C1QTNF6 MAP3K7CL TPD52L2 ZNF281 RCC1L PROS1 KLF13
EMILIN2 SLC2A1 TTC21A GCLC SOWAHC TMEM151B LAIR2 ABCG4 ZNF426 NEURL2 HNRNPA3 SEMA5A CNPY2 WTAP ANK1 PLEC ELOB MTX1 NFATC4 CLCN4 SCAF8 RSRC1 GNAI1 FNBP1 WDR82
POC5 WNT2 GLB1L2 SLC22A2 TEKT5 TM7SF3 SACK1E NECAP2 SLC51B YOD1 SASH1 FSIP1 FCRL6 C5orf34 KIAA0825 CRYL1 OPN5 RNF182 UBR5 ST6GALNAC4 EXOC5 CEACAM4 KRT79 TYW1 RASSF3
UNK GNB1L CHERP FICD DNAAF2 ASB8 CEBPB CDC42BPG VPS37A GUCY1B1 MYDGF SLC6A9 BIK CHD6 TNFSF4 AGGF1 RXFP1 CEP57L1 SIK2 UQCRC2 ADD1 ACER3 MPZL2 SEMA7A HUWE1
GNE NUDT1 SYVN1 DGUOK TMEM59 ASAH2B ASCL5 ZBTB26 MTERF3 RBM22 ABCC2 PCMT1 SENP5 ADA2 RPL6 PELI2 SMO KHK POLR3D FAM186A CCDC181 LRIG3 RASL10B SLC30A1 KCTD21
FGFBP3 ARPC2 VPS4B SRF TTC13 ZNF420 RMDN3 BAZ1A LCE1F CHRNB1 TAPBP ABI2 ZNF674 MAP1A HSPBP1 PCDHGB3 NRROS SYNC NDUFA10 CRLF1 TAF8 PFN2 CPT1A SNX13 KCNAB1
HS6ST3 EDF1 ATP10A POLE2 ABTB2 GRIK4 INPP4B YJU2B GRIFIN PJA2 CREBL2 LDLRAP1 MMADHC CDK5RAP3 PIP5K1C ANGPTL6 BRD1 MYO3A SDHAF2 TRDMT1 GOT2 OBI1 AFAP1L1 ELL H2BC13
HSD17B12 EVPLL ADNP MRC1 TRRAP KRT10-AS1 DAZAP1 MON1B SCN7A CORT CSPG4 QTMAN KBTBD4 IGLV6-57 TSLIG2 ARHGAP10 PEAK1 RAD9A ZNF516 MED7 NR2F1 SDCBP SCN4A HAPLN1 MRPS35
PCSK6 SLC25A35 UCP2 OR13G1 OMA1 KCNK5 DENND2A ZNF66 LZTFL1 PRPS2 DHRS7 NME3 RNF32 CFAP97D1 KRTAP16-1 IGLV4-69 ERBB3 OXLD1 LBHD1 KLK15 TAX1BP3 HP1BP3 LBR RAB23 RANBP10
DCP1A GRHL1 LAMC1 FAM181B PGGHG NDUFC1 ENTPD5 TMEM52B BNIP1 SRSF6 NBPF1 CYP27A1 ZDHHC19 VRK2 MDC1 B4GALT3 PDE4B BDH1 HYCC1 LPAR3 ZNF418 LARP4B TBX4 YIPF2 COMMD9
CCL16 NUGGC VPS35L CDC42 GPRC5C SLX4IP PIGU NDN COL16A1 CDC23 FANCA IKZF1 LRCH3 VASH2 POLR1C RTF2 DPF3 LSM3 PGAM1 DENR OCIAD1 NLRP6 PRIMA1 HNRNPAB ZNF30
C3orf85 EBAG9 SRRM1 BRAF NCBP3 DNAJC17 AKT3 OSBPL5 LCN6 SNRPB2 PCDHA10 NLGN2 NYNRIN DUSP16 CCDC144NL TMPO ILF2 IFT43 FAM234B MIOS SLC4A8 NPPC LRRIQ3 ENG IL11
CEP63 SESN1 ABHD17B RXFP3 MAPKAPK5 EFCAB6 DNAJB2 LSM2 SLA2 PIERCE2 C22orf15 CAV2 PKM HARS1 STAM RNF125 MAN1A2 SLFN12 TMEM229B SLC5A10 TRIM45 EPS15L1 SSBP2 MCHR2 ZNF784
ZNF761 IFITM3 NTMT2 RALGAPA1 SPO11 CCDC138 SPESP1 DHX57 GPAT4 GLIPR1L1 LRR1 GPR21 VAPB LILRB3 FIRRM ZNF747 SETDB2 TK2 NFYB DLGAP3 IL23R TTC21B PIM2 SIGLEC5 C10orf67
UBE2B TLR3 PALS1 NLE1 TCP1 SIDT1 IGHV1-3 KIF13A POU6F1 NAA80 BTBD7 ZNF394 OSR2 GDF11 CHTF8 KISS1 MC3R KMT2C SFR1 CDK13 CHD1L RPL7L1 PEX3 RALY RSPH9
EPG5 CLDN12 OFCC1 TSEN2 ZFHX4 DYNLL1 RRAS KLHDC2 TRAV8-7 EIF3H CXCL2 BLOC1S5-TXNDC5 PRAME GALNT9 ABCA5 NFE2L2 PRDM2 MAP1LC3A RINL NR1D1 CUX2 CXCR4 PTPN3 ZNF764 HGFAC
MRPL41 MIR9-1HG ITIH4 ARID2 RHOBTB2 WFDC1 IFFO1 FAM133A AGPAT2 CHST10 GNG5 CNKSR1 FUBP3 SPATA22 EXOSC2 SLC8B1 CGB2 ZNF284 ZNF622 AGFG1 MT-ND5 KCNMB2 CLTC ZNF821 ZFYVE27
HINT3 UBE2J2 TXK PRR13 ANKRD61 ZNF248 ZNF814 TMEM95 ANTXRL HNF1A RPS6KA1 SLC66A2 GPLD1 ZNF528 PITPNC1 ITPRID2 ADSL DHRSX NABP2 PDIA4 PARP1 RAB3D IMMP1L CYRIA RPS28
CGN PFN4 LANCL1 MYCN PPOX NELFE HJV TEDC2 GJC2 RNF180 SPG21 KIAA0040 ZNF32 PPIL1 RHOBTB1 ALS2 TMEM178A TAP2 TKT RELCH CSGALNACT1 CA7 POU5F2 CALCRL PLCG2
METTL9 ATP5IF1 ILDR2 DZANK1 GOLGA7B TMEM114 THEM4 MAP3K8 PRM1 LRRC56 UBL4A BORA C16orf86 KDM6A CHCHD6 TUBB6 CAPN9 COQ6 PPP1R12B PIWIL4 CASP2 GPI MCCC1 BMP1 EIF1AX
NUDT4B TPD52L1 C2CD2 RPS18 GGT6 KLK2 TK1 PDE1C WASF2 RABL3 ZNF646 IL17RB PAIP2B CCDC134 UBE3B PPP1R26 NUP62 RMND1 SH3D19 INPP5K PTPRS MAEA RNF121 ATP1A4 MAP3K19
HMGCR ZNF514 KIFC3 METTL2B BRF2 LCP2 TYW2 RCCD1 CHCHD1 BRMS1L MAML1 CENPN F11R FABP1 CIMAP1B ROBO4 IFNAR1 FBXO38 IGF2BP3 MOSPD2 TAB2 CSNK1A1 KLHL18 UBXN8 INF2
PDE6B OTOA PLSCR3 PBX3 VPS13D GLYCTK PMP22 DSCC1 WFDC2 CCDC63 STK17A REV3L TMX1 TRPM8 RNASEK HDAC4 PRR25 GATA6 ABRA RHOBTB3 CEP70 ASAH1 CIDEA ZNF436 OR52E6
VIPR1 CNMD TERB2 MARS1 GSR SERP1 ZNF140 MTA2 MLST8 FZD6 SLC35G2 SLC22A4 PARM1 P4HA1 OOEP DPH5 BPI SPATA2 FARP2 ABHD17C AEN NECTIN3 HECTD2 NBEAL2 IGF1R
AGPAT4 KDM6B GLDN CCNE2 SMC1B INSM2 CEP170 RAET1G ZNF554 PAQR5 AMFR CLDN6 PHKG2 ZDHHC5 BLCAP PRMT3 H2AJ ZNF432 TSC22D2 UCK1 TRAV23DV6 MESP2 TIA1 ZNF471 STX10
FAM219A ACBD6 KIAA1755 RLIG1 PDX1 CA5B IDI1 TRGV5 PRR14 VWA3B ALDH1A1 FYN ZNF177 DORIP1 KRT20 MED10 P3H1 SPACA7 LIAT1 SIAH2 TCF21 SPDYC TTLL4 OGFOD2 PRP4K
ANXA6 HDGFL3 TIGD4 PAFAH1B1 CUL7 TACR3 CPNE7 APLP2 PWWP3A ADGRG5 RERE COL4A6 TMEM201 MRPL13 FBH1 FPGS ACADVL RRH INPP5J USP10 ME3 PYCR2 OTOR PTGFRN ZNF607
MKRN1 MYOZ3 TMSB10 NEIL2 SMIM20 LYZ IL23A SLCO4A1 CSK GTF3C2 SHOX MRPL47 TXLNG CLIC4 TOM1L1 NUMB CLN3 TESC DOK3 TRIML2 DISC1 COL6A2 SALL4 PDLIM4 CXCR1
